Organism: Rattus norvegicus
Source: Rat Genome Database, Mammalian Phenotype annotations

Genes whose perturbation gives this phenotype (1):
- Cd247 (Cd247 molecule): PMID:24343121

Phenotype: absent alpha-beta T cells
absence of the lymphocytes that are responsible for cell-mediated immunity and immune system regulation and express an alpha-beta T cell receptor complex
Identifier: MP:0013276
Parent terms: is a decreased alpha-beta T cell number
